fatty acid ligase activity
Macaca mulatta, Gene Ontology annotations

Catalysis of the ligation of a fatty acid to an acceptor, coupled to the hydrolysis of ATP.

Identifier: GO:0015645
Synonyms: fatty-acid ligase activity
Parent terms: is a acid-thiol ligase activity; is a ATP-dependent activity
Child terms with annotated genes: fatty acid-CoA ligase activity (23)
Aspect: molecular function
Evidence codes: IBA biological aspect of ancestor; IEA electronic annotation

Genes annotated directly (3):
- ACSM1 (acyl-CoA synthetase medium chain family member 1): enables, IEA
- ACSM3 (acyl-CoA synthetase medium chain family member 3): enables, IEA
- ACSM5 (acyl-CoA synthetase medium chain family member 5): enables, IBA

Further genes annotated to more specific terms (20):
ACSBG1, ACSBG2, ACSF2, ACSF3, ACSL1, ACSL3, ACSL4, ACSL5, ACSL6, ACSM4, ACSS1, ACSS2, ACSS3, LOC696244, SLC27A1, SLC27A2, SLC27A3, SLC27A4, SLC27A5, SLC27A6
